MP_ABNORMAL_MANDIBULAR_PROMINENCE_MORPHOLOGY
Mus musculus, MSigDB 2026.2.Mm, Mammalian Phenotype Ontology

any structural anomaly of the paired ventral prominences formed by bifurcation of the first pharyngeal arches in the embryo; the two prominences unite ventrally and fuse to form the mandible and lower lip

Exact source: MP:0010939

Members (11):
Aldh1a2, Kdr, Ctnnb1, Pibf1, Nubp2, Mthfd1l, Ptch1, Dlx5, Dkk1, Dlx6, Hhat
